Panc 02.03
Homo sapiens, Enrichr library DepMap CRISPR GeneDependency CellLines 2023

Set type: genes whose CRISPR knockout reduces the fitness of a cancer cell line
Resource: https://depmap.org/

Genes (290):
HAPSTR1 KRT8 DNAJB6 PKN3 NISCH PRAMEF18 ALX3 DDA1 LST1 AIP KIF18B TLN1 LZTR1 JUNB CEBPB SMG1 FLII FADD MED25 BRD7 IGF1R GLMN CCDC6 LENG8 SLC38A12
ARHGEF7 OR4C46 RABIF CENPF TRAF7 MPRIP CDK6 NUTM2A FAF2 RAB6A PKN2 MAP3K2 WAC EGFR RPL36A UBIAD1 HAPLN4 AP3S1 KRTAP21-1 PDZD4 HSP90AA1 TPRKB MBTD1 CERS2 SLC3A2
MT1G STX4 RBM10 THRAP3 CWC25 TADA1 SUPT3H INTS4 FOSL1 KLHDC8A RPL35A NDUFB1 GMNN RPL13A RCOR2 GPI MED24 FBLIM1 DOCK5 CAND1 TEAD1 SPRR1B RPS2 CNPY2 AP3M2
MPPE1 B3GAT3 LENG1 MKRN1 ZFR ID1 ASS1 ADAM11 SCYL1 SSBP3 SPAG5 PTP4A2 HJV TM2D3 MEN1 HORMAD2 CEP131 METTL15 VEZT CASTOR1 SMS SDHAF2 ZNF658 EHMT2 UBE2H
KMT5B PRPF39 NUP35 NFE2L3 SSBP4 RRN3 FCGR1A ICE2 ZFP36L1 CFAP97D1 PCNT KIFBP GNG5 UAP1 CDC25B PPIH RPS10 PRCC SLC39A10 TUBB4B SLC25A10 ENO1 SHOC2 OR4A5 RELA
BNIP2 TSGA10IP GLTP CACYBP SLC4A7 HSF1 GOLGA8R DDX39A DYNC1LI2 PC BAP1 EDF1 SETD2 ASH2L ELAVL1 CCDC144A TSEN34 JMJD6 NPB CPAMD8 STXBP3 YWHAZ FOXM1 MAPK1 GGTLC1
KRAS NCKAP1 MYBL2 TAF6L TEF GRAP TSC1 SLC22A25 JAZF1 RPL6 STRIP1 NXT1 KLF5 NPM1 IDH3A DUXA CA5A GAB1 NME2 HMGN1 CTC1 EAF1 OR4D2 MED23 RAF1
BRMS1 NACA2 ABHD17A ZBTB7A SOX9 MAEA MED10 ZC3H13 CTAGE9 TSC2 CCDC137 NDE1 HNRNPD AKIRIN1 SINHCAF GGT1 ZNF593 SLC2A1 MED19 PGM3 CCDC87 ITGB1 IGLON5 LRRC15 NSMCE2
EEF1A1 CNOT2 ASPM KIF14 WDR36 SLC7A1 NUP58 COIL TYRO3 WDR70 TADA2B RBM12 NIPBL TCERG1 TM2D2 DNAJA1 WWTR1 SLC7A5 USP32 SUGP2 PSMG1 TAF5L RPL7L1 GOLGA6L6 CXXC1
AHCYL1 GOLGA8N PRRC2A TMEM230 CEP85 IMPDH2 SHLD2 YJEFN3 RAC3 ZNF217 FBXO42 RPSA LCE2C RBM4B TEN1 WDR26 RAB10 TFAP4 CD2BP2 TSC22D2 TM2D1 VPS4B RTN3 RPL15 LCE1F
CIT RPL21 INTS13 PCNX3 ZBTB39 NPAS4 TEPSIN C9orf78 PDCL3 NSMCE1 NRBF2 PIK3CA ARNT RPL23A RNASEK GDF1 HIC2 WDR73 TUBE1 SNRPD3 FERMT1 WASF2 SPATA31A7 SLC4A5 FOXRED2
MYO1H RXRA PLEKHM1 TIGD1 CREBBP E2F1 EFR3A TRNAU1AP MIX23 BRPF1 DPY19L2 NUDT16L1 TBL1XR1 OR4D9 USP18
